Kinase: RPS6KB1 (ribosomal protein S6 kinase B1)
Species: Homo sapiens
Database: KEA3, Cheng.KSIN library
Content: kinase-substrate interactions compiled by Cheng and colleagues

Substrates (51):
ARID3A ASAP2 ASAP3 BACH2 BAX CAMKK1 CCT2 CDCA7L CEP43 CTTN DEPTOR DOK1 EEF2K EIF4B EIF4ENIF1 ESR1 FGR GSK3B HCLS1 HLCS HNRNPK HSF1 IRF3 IRS1 KLHL25
MAPT MDM2 MXD1 NCBP1 NCBP2 NDRG2 NFATC3 NFATC4 NXF3 PDCD4 PHB2 POLDIP3 PPP1R8 PRKACA RAB5B RCHY1 RICTOR RPS6 SAFB2 SMARCE1 SRXN1 SYNJ2 TMSB4XP8 TP63 TRIP6
YWHAE
